Organism: Mus musculus
Source: MSigDB 2026.2.Mm, GO biological process

Members (10):
- Atg14 (autophagy related 14)
- Atp2a2 (ATPase, Ca++ transporting, cardiac muscle, slow twitch 2)
- Calm1 (calmodulin 1)
- Calm2 (calmodulin 2)
- Calm3 (calmodulin 3)
- Pdzd8 (PDZ domain containing 8)
- Snap29 (synaptosomal-associated protein 29)
- Stx17 (syntaxin 17)
- Vmp1 (vacuole membrane protein 1)
- Zfyve27 (zinc finger, FYVE domain containing 27)

Gene set: GOBP_ORGANELLE_LOCALIZATION_BY_MEMBRANE_TETHERING
organelle localization by membrane tethering
Exact source: GO:0140056
